Organism: Homo sapiens
Source: Harmonizome dataset GO Biological Process Annotations 2015
Set type: biological process

Genes (21):
- SPO11 (SPO11 initiator of meiotic double strand breaks)
- TRIP13 (thyroid hormone receptor interactor 13)
- CDC25B (cell division cycle 25B)
- ING2 (inhibitor of growth family member 2)
- RAD51C (RAD51 paralog C)
- BRDT (bromodomain testis associated)
- MEI1 (meiotic double-stranded break formation protein 1)
- PSMD13 (proteasome 26S subunit, non-ATPase 13)
- HSPA2 (heat shock protein family A (Hsp70) member 2)
- DMRTC2 (DMRT like family C2)
- DDX4 (DEAD-box helicase 4)
- BRCA2 (BRCA2 DNA repair associated)
- CKS2 (CDC28 protein kinase regulatory subunit 2)
- MEIOB (meiosis specific with OB-fold)
- REC8 (REC8 meiotic cohesin complex component)
- CCNA1 (cyclin A1)
- MLH3 (mutL homolog 3)
- SLC2A8 (solute carrier family 2 member 8)
- SYCP3 (synaptonemal complex protein 3)
- UBR2 (ubiquitin protein ligase E3 component n-recognin 2)
- DMC1 (DNA meiotic recombinase 1)

Set: meiosis i
The first meiotic nuclear division in which homologous chromosomes are paired and segregated from each other, producing two haploid daughter nuclei. (Gene Ontology, GO_0007127)
Link: http://amigo.geneontology.org/amigo/term/GO:0007127
